Organism: Mus musculus
Source: Gene Ontology annotations
Aspect: cellular component
Evidence codes: IBA biological aspect of ancestor; IC inferred by curator; IDA direct assay; IEA electronic annotation; ISO sequence orthology; ISS sequence or structural similarity; TAS traceable author statement

Genes annotated directly (17):
- Cacna1g (calcium channel, voltage-dependent, T type, alpha 1G subunit): part of, IBA
- Cacna1h (calcium channel, voltage-dependent, T type, alpha 1H subunit): part of, IBA
- Cacna1i (calcium channel, voltage-dependent, alpha 1I subunit): part of, IBA
- Nalcn: part of, ISO
- Nalf1 (NALCN channel auxiliary factor 1): part of, IEA; ISO
- Scn11a: part of, IEA; IBA
- Scn1a: part of, IEA; IBA
- Scn1b: part of, IDA PMID:17884088; IEA; ISS; IBA; 1 more
- Scn2a: part of, TAS PMID:10827969; IEA; IBA; ISO
- Scn2b: part of, ISS; IBA; IEA; ISO
- Scn4a: part of, IC PMID:11834499; IEA; ISS; IBA; 1 more
- Scn4b: part of, IC (part of cerebellar granule cell) PMID:20566860; ISS; IBA; IEA; 1 more
- Scn5a: part of, IC PMID:11834499; IEA; IBA; ISO
- Scn7a: part of, IEA
- Scn8a: part of, IC PMID:9828131; IEA; ISS; IBA; 1 more
- Unc79 (unc-79 homolog): part of, ISO
- Unc80 (unc-80, NALCN activator): part of, ISO

Genes annotated directly: part of, IEA; IBA; ISO (4):
Scn3a, Scn9a, Scn3b, Scn10a

GO term: voltage-gated sodium channel complex
A sodium channel in a cell membrane whose opening is governed by the membrane potential.
Identifier: GO:0001518
Synonyms: voltage gated sodium channel complex; voltage-dependent sodium channel complex; voltage-sensitive sodium channel complex
Parent terms: is a sodium channel complex; is a plasma membrane protein complex
